microRNA set: GOLT1A
Species: Homo sapiens
Database: miEAA, miRTarBase mature

microRNAs (1):
hsa-miR-378a-3p
